# Gnptab

Organism: Mus musculus
Source: miEAA, miRTarBase mature

microRNAs (3):
mmu-miR-15a-5p, mmu-miR-324-3p, mmu-miR-340-5p
